positive regulation of transcription elongation by RNA polymerase II
Candidozyma auris, Gene Ontology annotations

Any process that activates or increases the frequency, rate or extent of transcription elongation, the extension of an RNA molecule after transcription initiation and promoter clearance by the addition of ribonucleotides, catalyzed by RNA polymerase II.

Identifier: GO:0032968
Synonyms: positive regulation of RNA elongation from RNA polymerase II promoter; positive regulation of transcription elongation from RNA polymerase II promoter
Parent terms: is a positive regulation of DNA-templated transcription, elongation; is a regulation of transcription elongation by RNA polymerase II; is a positive regulation of transcription by RNA polymerase II
Regulates: positively regulates transcription elongation by RNA polymerase II
Aspect: biological process
Evidence codes: IEA electronic annotation

Genes annotated directly (3):
- B9J08_001400: acts upstream of or within, IEA
- B9J08_000025: acts upstream of or within, IEA
- CJI97_003934: acts upstream of or within, IEA
